Organism: Homo sapiens
Source: Harmonizome dataset TargetScan Predicted Nonconserved microRNA Targets
Set type: microRNA
Association: target gene-microRNA associations predicted using nonconserved miRNA seed sequences
Measurement: association by computational motif search

Genes (588):
LEKR1 GPHRA GPHRB PSME3IP1 PHGR1 UBA3 DAO SPNS3 SACK1E TESMIN SMCHD1 KLHL29 RNASEH2B DERL1 CDK14 KCNS2 ZIC3 MORC4 ANO5 AURKA FCGBP OMD HDDC3 LCE3E ADGRG5
PRKCA ECM2 ZBED11 ATP6V1A MRAP CNOT4 USP53 GGCX CCL15 ENO4 KATNBL1 TAF8 ZKSCAN4 DSC1 KRTAP4-6 SEPTIN8 ZNF160 LAX1 CEL NRAP INTS9 UBQLN1 CTNNA3 NDUFA5 LIX1
USP47 VPS26C F2RL3 ZNF320 DOCK2 ERVFRD-1 GPANK1 SERPINA7 NRROS ENC1 CHRDL1 CCNJL FBXO25 RBM14 TANGO6 PSMC3IP CLDN23 ARHGDIB CPM FBXL7 MFN1 CDC23 ST3GAL4 ATP10B RHBG
MYL2 TMPRSS11B HOXA13 CD300LF POFUT1 ADGRF4 ASCL1 LOXHD1 ZNF395 PPP1R26 MAPK8IP2 BNIP5 CYP4F3 POGLUT1 ATP5MC3 BMERB1 TFAP2E MSX1 MRPS18B XKR6 SERPINF2 IL20RA TMEM156 ZNF558 LHFPL2
ARK2N NIP7 OSBPL2 SCUBE3 WDR36 PBLD CDH23 CLDN18 HNRNPAB ZNF37A OSTM1 PYCR3 BTN3A2 SLC23A3 RAB29 SH3KBP1 PHOX2B FASLG BTN3A3 SIRT2 CCL22 CES1 IRX4 AMZ1 SLA2
CLDN16 SH2D3A CSF1 SLFNL1 MRC2 LGALS9C PLA2G2A LYSMD3 C1QTNF8 AGTRAP ICOSLG SLC7A5 HSF2BP USH1C PECR POMT1 ZC3H3 GPC1 NFYC SDS IP6K3 CXCL1 GJB1 LMO4 EML6
SAMD8 NUDT14 DOCK3 DSCR4 TDRD10 MACF1 DZIP1L SFMBT2 SNED1 CXCL2 JADE3 C2orf78 FBXL15 C12orf43 DMRT3 RGL3 UBE2Q1 HES7 GYPC NT5C3B HMGCL CD5 S1PR2 MTSS2 CMPK2
REL SLC7A4 MED27 DCAF4L2 ANKRD27 TXNDC5 ARPC4-TTLL3 CAPS LOXL3 PLXNB1 IL18BP KCNK13 HOXD10 GPRIN1 MARCHF2 FKTN LSP1 MRPL45 LGALS9 TTLL3 DNAJC6 SLC52A3 PCP4L1 MS4A1 ACSS1
HSD11B1L SPAG11B ANKS4B ANO9 UGT3A1 SAMHD1 STAT6 LDLRAD2 UTP14C KCNA6 ALDH3B2 LRPAP1 IFT70A OLR1 CCND1 TSEN54 SPAG11A PRUNE1 LYRM2 COPE SCNN1B C19orf12 USP40 PPP1R14C MGME1
CYLC2 ADD2 NEMP1 RPS10-NUDT3 STEAP4 FAM221B LRRC8E TEDC2 FRMD1 TIRAP FAM185A PRKACA SLC6A9 ATP11A GCNT1 LIN52 TRIM29 NUDT3 TTI1 MXD3 B4GALNT3 TAOK2 PEAR1 NIPAL1 GLMP
SCN11A PRR34 TPMT MLPH STRADA MDGA1 TBC1D20 NAT9 SACK1H RNF8 B3GALT6 MRPL19 PARVA MAGEL2 NPTXR ATP8B3 STON1-GTF2A1L GRAMD2A SELENOS ITGAL CYP7A1 KBTBD13 UBE2O PAQR6 SNAPC4
PAK6 SYS1 ITGBL1 VPS9D1 ZNF48 LTB4R HIP1 SIAE CSRP3 SESN2 SLC5A6 P2RY8 CACNA1A SLC27A1 E2F1 NAV3 CDH3 ABHD14A MIP CTNS IFITM2 LRTM2 DPP9 HLA-DOA MED19
PHF8 SUV39H1 DRP2 NEDD9 TNNT3 AP4S1 CPNE5 QRICH1 SOX21 CC2D2A CAPN15 RUNX3 KDM4B TMEM132C BTG2 TXNDC16 NTSR1 SH3BP5L GRIPAP1 PRPF38B ARHGAP24 PEAK3 GLIPR1 PALM2AKAP2 SPRN
ZIK1 RASGEF1C SLC19A2 SASH3 TBC1D25 IL2RA TENT5C AOC3 BTN3A1 YEATS2 SLC24A1 SLC2A4RG NXPH3 STKLD1 SYNGR1 SLCO2A1 NFKBIE PANK3 TTC7A SIRPB1 HADHA MIGA2 SLFN13 ADAM33 RCC1L
THBS1 SLC1A1 SLC25A12 CDC25C DESI1 ADAMTSL2 AKR7L SMAD2 NAPEPLD CORO2B N4BP3 EDC3 FAM163B UHRF2 HCP5 ARHGEF3 AP2S1 FKBP9 CDKN1C MID1 CSDE1 SLC35C1 AHRR NPAP1 DSTYK
TCAP MICALL1 CAPN1 ANKS1A SYT7 PPARA CASQ1 SIK3 SLC22A11 HHAT FOXJ1 TBC1D14 TIMM8A HHLA1 ENTREP2 TMEM183BP RFWD3 MBOAT7 EDNRB DNAJA4 IFT57 SYNM MAP2K4 CLHC1 SLAMF7
GSTCD MAP3K3 PCYT2 MPZL2 BATF2 GNPTAB PPM1K SLC30A2 NRIP2 ITPK1 MXD4 GPER1 NCAPH PRMT2 MLKL RASGRP1 ZFTRAF1 NRBP2 SLC7A8 CLEC2D ARNT NRG1 CCSAP NAP1L2 NAP1L1
ABCC5 HMGXB4 CENPP KIAA1549L TTLL4 DDX19A KLK15 B3GALT5 ARPIN VAMP3 MLXIPL POLR2J3 CELF5 TMEM97 SLC39A14 SLC35D3 MRRF OR51M1 RFX5 GHDC PRSS12 RAI2 RGSL1 GRAMD4 NOS1AP
HNF4A TRIM34 GSN TMEM179 RAB36 FKBP5 PLEKHA2 RTKN2 PSMB8 MAPK8IP3 IFFO1 GRWD1 GMIP DPH6 TXK PDE8B DHTKD1 SETD5 CENPN YME1L1 PI4KB KRT73 LIMK1 VTCN1 RASL12
CNGB1 DDA1 LHX4 CYP3A5 RNASEH2C TMEM178B TRIM6-TRIM34 CDH12 TMED9 ARHGAP26 MAU2 WFIKKN2 AMFR ACTR2 RET CELF1 STK17A GOSR2 TEKT4P2 SYNPO2L COLGALT2 VMA22 TCHH RETSAT RSPO4
PDIA4 WDR47 RAB22A IL17REL NGFR MOBP AK4 METTL6 RNF222 MRFAP1L1 UQCR11 GRAMD1B ANKRD20A3P ABAT SMPD1 EXD2 CLDN12 POC1B EEIG1 LYPD5 TMEM212 TMPRSS11E STK39 CLYBL MLX
CEACAM5 STAM2 RPRD1B CDHR2 MMP14 ZSWIM5 DNAJA2 PML EFNB2 ZFP82 SS18L1 PAX4 SDC1 RPS19BP1 PRAP1 PPP1R3F PFKFB4 MEGF8 ZBTB42 SLC12A3 DRC4 NHEJ1 MCM6 GOLGA7B LXN
INHBE TMEM183A HEYL SLC6A19 LINC02877 LRRC39 CD2BP2 GRIA3 YKT6 VASH1 LIM2 ADGRL1 RAB6B TEAD2 SRRM4 PGAM5 CRBN JMJD4 RNF141 NDOR1 KLF13 TOX2 STK25 SYNJ2BP PCTP
BRD4 SYN2 KCNJ2 PTGR1 NSD3 CBX6 HAX1 MICOS10 SLC11A1 TMEM67 POLD2 KCNAB2 CD84

Gene set: hsa-miR-4757-5p
Link: http://www.targetscan.org/cgi-bin/targetscan/vert_70/targetscan.cgi?mirg=hsa-miR-4757-5p
